Organism: Mus musculus
Source: MSigDB 2026.2.Mm, GO biological process

Members (31):
- Plp1 (proteolipid protein (myelin) 1)
- Cadm4 (cell adhesion molecule 4)
- Hes5 (hes family bHLH transcription factor 5)
- Cntn1 (contactin 1)
- Sox10 (SRY (sex determining region Y)-box 10)
- Enpp1 (ectonucleotide pyrophosphatase/phosphodiesterase 1)
- 9630013A20Rik (RIKEN cDNA 9630013A20 gene)
- Ccdc39 (coiled-coil domain containing 39)
- Mios (meiosis regulator for oocyte development)
- Mag (myelin-associated glycoprotein)
- Clu (clusterin)
- Myrf (myelin regulatory factor)
- Ncstn (nicastrin)
- B4galt5 (UDP-Gal:betaGlcNAc beta 1,4-galactosyltransferase, polypeptide 5)
- Fgfr3 (fibroblast growth factor receptor 3)
- Tlr2 (toll-like receptor 2)
- Gpm6b (glycoprotein m6b)
- Ckap5 (cytoskeleton associated protein 5)
- Nkx6-2 (NK6 homeobox 2)
- Cntn2 (contactin 2)
- Ulk4 (unc-51-like kinase 4)
- Fa2h (fatty acid 2-hydroxylase)
- Cntnap2 (contactin associated protein-like 2)
- Id4 (inhibitor of DNA binding 4)
- Pten (phosphatase and tensin homolog)
- Abca2 (ATP-binding cassette, sub-family A member 2)
- Kcnj10 (potassium inwardly-rectifying channel, subfamily J, member 10)
- Cntnap1 (contactin associated protein-like 1)
- Ercc2 (excision repair cross-complementing rodent repair deficiency, complementation group 2)
- Tenm4 (teneurin transmembrane protein 4)
- B4galt6 (UDP-Gal:betaGlcNAc beta 1,4-galactosyltransferase, polypeptide 6)

Gene set: GOBP_AXON_ENSHEATHMENT_IN_CENTRAL_NERVOUS_SYSTEM
axon ensheathment in central nervous system
Exact source: GO:0032291
